Dabrafenib
Homo sapiens, Enrichr library MAGMA Drugs and Diseases

Set type: genes mapped to variants associated with a trait
Resource: https://github.com/nybell/drugsets/tree/main/DATA/GENESETS

Genes (23):
- AKT1 (AKT serine/threonine kinase 1)
- ATXN1L (ataxin 1 like)
- BRAF (B-Raf proto-oncogene, serine/threonine kinase)
- CDKN2A (cyclin dependent kinase inhibitor 2A)
- EGFR (epidermal growth factor receptor)
- EZH2 (enhancer of zeste 2 polycomb repressive complex 2 subunit)
- G6PD (glucose-6-phosphate dehydrogenase)
- HLA-DRB1 (major histocompatibility complex, class II, DR beta 1)
- HRAS (HRas proto-oncogene, GTPase)
- KRAS (KRas proto-oncogene, GTPase)
- LIMK1 (LIM domain kinase 1)
- MAP2K1 (mitogen-activated protein kinase kinase 1)
- MAP2K2 (mitogen-activated protein kinase kinase 2)
- MITF (melanocyte inducing transcription factor)
- NEK11 (NIMA related kinase 11)
- NF1 (neurofibromin 1)
- NRAS (NRAS proto-oncogene, GTPase)
- PIK3CA (phosphatidylinositol-4,5-bisphosphate 3-kinase catalytic subunit alpha)
- RAC1 (Rac family small GTPase 1)
- RAF1 (Raf-1 proto-oncogene, serine/threonine kinase)
- SIK1 (salt inducible kinase 1)
- STAG2 (STAG2 cohesin complex component)
- TP53 (tumor protein p53)
